Organism: Bos taurus
Source: Gene Ontology annotations
Aspect: molecular function
Evidence codes: IBA biological aspect of ancestor; IDA direct assay; IEA electronic annotation; ISS sequence or structural similarity; TAS traceable author statement

Genes annotated directly (3):
- PDE10A (phosphodiesterase 10A): enables, IEA
- PDE2A (phosphodiesterase 2A): enables, IDA PMID:15210692; IDA PMID:1654333; TAS PMID:1654333; ISS; 1 more
- PDE11A (phosphodiesterase 11A): enables, ISS; IBA; IEA

GO term: 3',5'-cGMP-stimulated cyclic-nucleotide phosphodiesterase activity
Catalysis of the reaction: nucleoside 3',5'-cyclic phosphate + H2O = nucleoside 5'-phosphate; catalytic activity is increased in the presence of cGMP.
Identifier: GO:0004118
Parent terms: is a 3',5'-cyclic-nucleotide phosphodiesterase activity
